L-glutamine transmembrane transporter activity
Gallus gallus, Gene Ontology annotations

Enables the transfer of L-glutamine from one side of a membrane to the other. L-glutamine is 2-amino-4-carbamoylbutanoic acid.

Identifier: GO:0015186
Parent terms: is a neutral L-amino acid transmembrane transporter activity; is a L-amino acid transmembrane transporter activity
Aspect: molecular function
Evidence codes: IBA biological aspect of ancestor; IEA electronic annotation; ISS sequence or structural similarity

Genes annotated directly (3):
- SLC38A1 (solute carrier family 38 member 1): enables, IBA; IEA
- SLC38A2 (solute carrier family 38 member 2): enables, ISS; IBA
- SLC38A6 (solute carrier family 38 member 6): enables, IBA; IEA
